Gene set: Alexia
Species: Homo sapiens
Database: Enrichr library DisGeNET
Set type: genes associated with a disease
Resource: https://www.disgenet.org

Genes (10):
- C9orf72 (C9orf72-SMCR8 complex subunit)
- CHMP2B (charged multivesicular body protein 2B)
- DNAAF4 (dynein axonemal assembly factor 4)
- GRN (granulin precursor)
- KIAA0319 (KIAA0319)
- MAPT (microtubule associated protein tau)
- PSEN1 (presenilin 1)
- TMEM106B (transmembrane protein 106B)
- TREM2 (triggering receptor expressed on myeloid cells 2)
- VCP (valosin containing protein)
